# PD173955

Organism: Homo sapiens
Source: Probes & Drugs

Targets (156):
- RET: biochemical pActivity 7.15
- PIP4K2C: biochemical pActivity 6.64
- CDC42BPG: biochemical pActivity 6.6
- CSK: biochemical pActivity 7.22
- FGFR2: biochemical pActivity 7.51
- EPHA6: biochemical pActivity 7.16
- TAOK3: biochemical pActivity 6.41
- EPHB3: biochemical pActivity 6.47
- EPHA4: biochemical pActivity 8.08
- TNK1: biochemical pActivity 6.44
- HCK: biochemical pActivity 8.48
- TGFBR2: biochemical pActivity 6.57
- EPHB2 (EPH receptor B2): biochemical pActivity 7.72
- JAK3: biochemical pActivity 6.29
- LIMK1 (LIM domain kinase 1): biochemical pActivity 6.0
- ACVR2B: biochemical pActivity 8.04
- MST1R: biochemical pActivity 5.6
- TIE1: biochemical pActivity 5.92
- SBK3: biochemical pActivity 5.96
- MAP2K1: biochemical pActivity 6.08
- FGR: biochemical pActivity 8.62
- KIT: biochemical pActivity 7.46
- TEC: biochemical pActivity 6.22
- STK25: biochemical pActivity 5.57
- STK35: biochemical pActivity 6.44
- BRSK1: biochemical pActivity 5.47
- NPM1: cellular pActivity 5.56
- TYRO3: biochemical pActivity 6.35
- ABL2: biochemical pActivity 9.16
- BMPR1A: biochemical pActivity 6.77
- FRK: biochemical pActivity 8.39
- YES1: biochemical pActivity 8.64
- MAPK4: biochemical pActivity 5.96
- NEK1: biochemical pActivity 5.08
- FLT1: biochemical pActivity 7.64
- MAP4K2: biochemical pActivity 5.92
- AURKC: biochemical pActivity 5.29
- LIMK2 (LIM domain kinase 2): biochemical pActivity 6.51
- RIPK1: biochemical pActivity 5.46
- MAP3K10: biochemical pActivity 5.28
- RAF1: biochemical pActivity 7.64
- TNIK: biochemical pActivity 6.37
- STK26: biochemical pActivity 5.39
- BTK: biochemical pActivity 6.66
- MAP3K20: biochemical pActivity 6.52
- STK24: biochemical pActivity 5.58
- EPHA8: biochemical pActivity 8.23
- PTK6: biochemical pActivity 7.32
- FES: biochemical pActivity 6.17
- EPHB6: biochemical pActivity 8.7
- STK32B: biochemical pActivity 5.92
- FLT4: biochemical pActivity 6.13
- NEK5: biochemical pActivity 6.05
- ABL1 (ABL proto-oncogene 1, non-receptor tyrosine kinase): inhibitor; biochemical pActivity 8.77
- MAP2K6: biochemical pActivity 5.39
- TXK: biochemical pActivity 7.46
- SIK2: biochemical pActivity 7.58
- SYK: biochemical pActivity 6.39
- TGFBR1: biochemical pActivity 5.82
- CDPK1: biochemical pActivity 5.48
- EPHB4: biochemical pActivity 7.92
- BMPR1B: biochemical pActivity 8.4
- EPHA3: biochemical pActivity 8.12
- ACVR2A: biochemical pActivity 8.0
- MET: biochemical pActivity 6.02
- NIM1K: biochemical pActivity 5.19
- FGFR3 (fibroblast growth factor receptor 3): biochemical pActivity 7.33
- MAPK14: biochemical pActivity 7.17
- JAK1: biochemical pActivity 6.48
- FLT3: biochemical pActivity 6.11
- EPHA5: biochemical pActivity 7.85
- MAP2K3: biochemical pActivity 5.28
- FGFR4: biochemical pActivity 6.31
- PKMYT1: biochemical pActivity 7.36
- STK32A: biochemical pActivity 5.6
- COQ8A: biochemical pActivity 6.04
- EPHA2: biochemical pActivity 8.42
- LRRK2: biochemical pActivity 5.2
- ACVR1: biochemical pActivity 6.8
- PTK2B: biochemical pActivity 5.3
- NEK11: biochemical pActivity 5.52
- TNNI3K: biochemical pActivity 7.33
- SIK3: biochemical pActivity 7.0
- MAP4K5: biochemical pActivity 6.64
- MYLK2: biochemical pActivity 6.72
- PLK3: biochemical pActivity 5.68
- NTRK3: biochemical pActivity 5.2
- BLK: biochemical pActivity 8.82
- BRAF: biochemical pActivity 8.3
- PDGFRA: biochemical pActivity 5.78
- STK3: biochemical pActivity 5.82
- KDR: biochemical pActivity 6.16
- SRMS: biochemical pActivity 6.22
- ALK: cellular pActivity 5.56
- MAP3K9: biochemical pActivity 6.39
- EGFR: biochemical pActivity 5.98
- PDGFRB: biochemical pActivity 5.78
- MAP2K2: biochemical pActivity 5.72
- BMX: biochemical pActivity 7.5
- MAP4K1: biochemical pActivity 6.68
- MAPK6 (mitogen-activated protein kinase 6): biochemical pActivity 6.77
- MAP3K11: biochemical pActivity 6.26
- FER (FER tyrosine kinase): biochemical pActivity 5.46
- EPHB1: biochemical pActivity 8.36
- MAP4K4: biochemical pActivity 6.06
- EPHA1 (EPH receptor A1): biochemical pActivity 8.19
- TEK: biochemical pActivity 6.55
- TAOK2 (TAO kinase 2): biochemical pActivity 6.36
- TESK1: biochemical pActivity 7.1
- MARK3: biochemical pActivity 6.13
- ERBB4: biochemical pActivity 6.03
- SMO: biochemical pActivity 7.33
- COQ8B: biochemical pActivity 7.57
- ACVRL1: biochemical pActivity 7.16
- CSF1R: biochemical pActivity 9.17
- TYK2 (tyrosine kinase 2): biochemical pActivity 6.37
- MAP3K19: biochemical pActivity 6.62
- WEE2: biochemical pActivity 7.24
- MAP2K5: biochemical pActivity 7.24
- FYN: biochemical pActivity 8.31
- GAK: biochemical pActivity 8.09
- WEE1: biochemical pActivity 7.15
- NEK2: biochemical pActivity 6.96
- MAP3K2: biochemical pActivity 6.2
- MAPK11: biochemical pActivity 7.01
- STK10: biochemical pActivity 5.75
- JAK2: biochemical pActivity 7.0
- ERBB3: biochemical pActivity 6.85
- NLK: biochemical pActivity 7.46
- DDR2: biochemical pActivity 7.92
- MYLK3: biochemical pActivity 6.85
- STK4: biochemical pActivity 5.36
- MAPK8: biochemical pActivity 5.82
- MAP3K4: biochemical pActivity 7.25
- EIF2AK4: biochemical pActivity 7.58
- FGFR1: inhibitor; biochemical pActivity 6.56
- SLK: biochemical pActivity 5.43
- SIK1: biochemical pActivity 8.19
- BRSK2: biochemical pActivity 5.05
- LCK: inhibitor; biochemical pActivity 8.96
- MAP2K4: biochemical pActivity 6.48
- RIPK2: biochemical pActivity 7.8
- STK36: biochemical pActivity 6.54
- SRC: inhibitor; biochemical pActivity 8.38; cellular pActivity 5.71
- MARK2: biochemical pActivity 5.0
- TAOK1: biochemical pActivity 6.09
- CDC42BPB: biochemical pActivity 5.96
- MAP3K3: biochemical pActivity 6.37
- TNK2: biochemical pActivity 7.57
- MAP4K3: biochemical pActivity 6.41
- CDC42BPA: biochemical pActivity 5.89
- DDR1: biochemical pActivity 8.62
- BCR: biochemical pActivity 8.7; cellular pActivity 5.71
- MINK1: biochemical pActivity 6.22
- ACVR1B: biochemical pActivity 7.02
- LYN: biochemical pActivity 8.66
